GO term: cell tip
Species: Sus scrofa
Database: Gene Ontology annotations
Description: The region at the end of the longest axis of a cylindrical or elongated cell.
Identifier: GO:0051286
Synonyms: cell end
Parent terms: is a cell pole
Child terms with annotated genes: growing cell tip (1)
Aspect: cellular component
Evidence codes: IEA electronic annotation; ISS sequence or structural similarity

Genes annotated directly (5):
- DES (desmin): located in, ISS; IEA
- GPR179 (G protein-coupled receptor 179): is active in, IEA
- GRM6 (glutamate metabotropic receptor 6): is active in, IEA
- LRIT3 (leucine rich repeat, Ig-like and transmembrane domains 3): is active in, IEA
- SLC32A1 (solute carrier family 32 member 1): located in, IEA
